Set: obesityassociated
Species: Homo sapiens
Database: Harmonizome dataset GeneRIF Biological Term Annotations
Set type: biological term
Association: gene-biological term associations from literature-supported statements describing functions of genes
Measurement: association by literature curation

Genes (38):
ACE, ADIPOQ, AGTR1, ANGPTL8, BDNF, CDK4, CES1, CLOCK, ENPP3, FTO, FURIN, GCG, GHRL, HGF, HSPD1, IL18, IL33, IRX3, LECT2, LEP, LEPR, LYPLAL1, MC4R, MSRA, NLRP3,
NRG4, NRXN3, PID1, PTGS2, RETN, S100A9, SIRT1, SPP1, SREBF1, ST2, TFAP2B, WNT5A, ZFP36
